Organism: Homo sapiens
Source: Harmonizome dataset CTD Gene-Chemical Interactions
Set type: chemical
Association: gene-chemical associations by manual literature curation
Measurement: association by literature curation

Genes (109):
ACSL1 ACSL6 AGT AKR1C1 AKR1C2 AKR1C3 ALB AMACR ANXA2 APP ASIC1 BACE1 CASP3 CCL2 CCL3 CCND1 CD36 CDKN1A CHUK CNR1 CNR2 CXCL10 CXCL2 CYP19A1 CYP2C8
CYP2C9 DDX1 EGF EIF4E ELAVL1 ENO1 EPAS1 ERBB4 FAAH FASN GDF15 GSTT1 GSTT2 HIF1A HMGB1 HPGD HSF1 HSPA1A HSPA8 ICAM1 IFNG IGF1 IL10 IL1A IL1B
IL1RN IL4 IL6 LDHB LDLR LGALS1 LTA MAPK11 MAPK14 MAPKAPK2 MAPKAPK3 MMP9 MPO NFKB1 NFKBIA NGFR NOS2 NR3C1 PABPN1 PGAM1 PLEC PPARA PPARG PPIA PPP1CA
PRDX2 PRDX6 PTGS1 PTGS2 PXN RAN RB1 RELA SELE SLC22A1 SLC22A11 SLC22A6 SLC22A7 SLC22A8 SLC22A9 SLC2A1 SLC5A8 SLC6A3 SULT1E1 THBS1 TNF TNFRSF21 TPI1 UGT1A1 UGT1A10
UGT1A3 UGT1A7 UGT1A8 UGT1A9 UGT2B15 UGT2B4 UGT2B7 VCAM1 VEGFA

Set: Ibuprofen
A monocarboxylic acid that is propionic acid in which one of the hydrogens at position 2 is substituted by a 4-(2-methylpropyl)phenyl group. (Chemical Entities of Biological Interest Ontology, CHEBI_5855)
Link: http://ctdbase.org/detail.go?type=chem&acc=D007052
